RPL9P7 (Homo sapiens): relations recorded in curated interaction databases

RPL9P7 interacts with AAR2 (BioGRID) [PMID 28515276]; ACE2 (BioGRID) [PMID 36057605]; AGR2 (BioGRID) [PMID 30575818]; AHSA1 (BioGRID) [PMID 26693507]; ANKRD55 (BioGRID) [PMID 31620119]; ANLN (BioGRID) [PMID 31586073]; ARAP1 (BioGRID) [PMID 35831314]; ARF1 (BioGRID) [PMID 35844135]; ARF4 (BioGRID) [PMID 35844135]; ARIH2 (BioGRID) [PMID 31253590]; ARL10 (BioGRID) [PMID 35844135]; ARL15 (IntAct) [PMID 16169070]; ARL8B (BioGRID) [PMID 35844135]; ATF1 (BioGRID) [PMID 25192599]; ATG13 (BioGRID) [PMID 35271311]; ATG4B (BioGRID) [PMID 35271311]; AURKB (BioGRID) [PMID 31586073]; BACH2 (IntAct/BioGRID) [PMID 32296183]; BAG1 (BioGRID) [PMID 34428256]; BAP1 (BioGRID) [PMID 35446349]; BICDL2 (IntAct/BioGRID) [PMID 32296183]; BIRC3 (BioGRID) [PMID 30948266]; BMI1 (IntAct) [PMID 34316702]; BMP4 (BioGRID) [PMID 27684187]; BRCA1 (BioGRID) [PMID 26831064].
RPL9P7 interacts with BRD4 (BioGRID) [PMID 31239290]; BTF3 (BioGRID) [PMID 33644029]; CALCOCO2 (IntAct/BioGRID) [PMID 25416956]; CAND1 (IntAct/BioGRID) [PMID 21145461]; CAPRIN1 (BioGRID) [PMID 35271311]; CAPZB (BioGRID) [PMID 35271311]; CBY2 (IntAct/BioGRID) [PMID 25416956]; CCDC184 (IntAct/BioGRID) [PMID 25416956, 32296183]; CCDC8 (BioGRID) [PMID 24711643]; CCNF (BioGRID) [PMID 33729478]; CDC34 (BioGRID) [PMID 29564676]; CDC5L (BioGRID) [PMID 26344197]; CENPQ (IntAct/BioGRID) [PMID 26496610]; CEP63 (IntAct) [PMID 35709258]; CEP76 (IntAct/BioGRID) [PMID 25416956, 28514442, 32296183, 33961781]; CFTR (IntAct) [PMID 29924966, 36012204]; CHD3 (BioGRID) [PMID 28977666]; CHD4 (BioGRID) [PMID 28977666]; CHMP4C (BioGRID) [PMID 31586073]; CIAO1 (BioGRID) [PMID 37689310]; CIT (BioGRID) [PMID 31586073]; CLUH (BioGRID) [PMID 35831314]; CMTR1 (BioGRID) [PMID 30320910]; COIL (BioGRID) [PMID 34079125]; COL11A2 (IntAct/BioGRID) [PMID 30021884].
RPL9P7 interacts with COP1 (BioGRID) [PMID 37689310]; COPS5 (IntAct/BioGRID) [PMID 21145461]; CORO1B (BioGRID) [PMID 35831314]; CPSF7 (BioGRID) [PMID 35831314]; CTBP1 (IntAct) [PMID 31041561]; CTCF (BioGRID) [PMID 35271311]; CTNNA3 (IntAct) [PMID 32296183]; CTNNB1 (BioGRID) [PMID 27684187]; CTTN (IntAct/BioGRID) [PMID 32296183]; CUL1 (IntAct/BioGRID) [PMID 21145461]; CUL2 (IntAct/BioGRID) [PMID 21145461]; CUL3 (IntAct/BioGRID) [PMID 21145461, 35563538]; CUL4B (IntAct/BioGRID) [PMID 21145461]; CUL7 (BioGRID) [PMID 24711643]; CYLD (BioGRID) [PMID 27591049]; DCAF12 (BioGRID) [PMID 37689310]; DCUN1D1 (IntAct/BioGRID) [PMID 21145461]; DDRGK1 (BioGRID) [PMID 32807901]; DDX18 (BioGRID) [PMID 26344197]; DDX21 (BioGRID) [PMID 33961781]; DDX27 (BioGRID) [PMID 26344197]; DHPS (IntAct/BioGRID/HPRD) [PMID 16189514, 25416956, 28514442, 32296183, 33961781]; DHX9 (BioGRID) [PMID 22939629]; DNAJC1 (BioGRID) [PMID 33957083]; DNAJC2 (BioGRID) [PMID 33957083].
RPL9P7 interacts with DNAJC25 (BioGRID) [PMID 33957083]; DOT1L (BioGRID) [PMID 35850772]; DRAP1 (IntAct/BioGRID) [PMID 32296183]; DRG1 (BioGRID) [PMID 35271311]; DUX4 (IntAct/BioGRID) [PMID 26816005]; ECT2 (BioGRID) [PMID 31586073]; EED (IntAct/BioGRID) [PMID 24457600, 26496610]; EEF1A1 (BioGRID) [PMID 22939629]; EEFSEC (BioGRID) [PMID 26344197]; EFTUD2 (BioGRID) [PMID 28515276]; EIF2S3 (BioGRID) [PMID 35271311]; EIF4B (BioGRID) [PMID 29228324]; EIF6 (BioGRID) [PMID 22939629, 26344197]; EMC4 (BioGRID) [PMID 27342126]; EMC9 (BioGRID) [PMID 35271311]; ENY2 (BioGRID) [PMID 35271311]; ESR1 (IntAct/BioGRID) [PMID 20348541, 21182205]; EXOSC1 (IntAct/BioGRID) [PMID 26496610]; EZH2 (BioGRID) [PMID 36517590]; FAM9B (IntAct/BioGRID) [PMID 25416956]; FANCD2 (BioGRID) [PMID 31180492]; FAU (IntAct) [PMID 25901680, 29143818]; FBL (BioGRID) [PMID 26344197]; FBXW7 (BioGRID) [PMID 33658012]; FGF11 (BioGRID) [PMID 28027390].
RPL9P7 interacts with FN1 (BioGRID) [PMID 19738201]; FTSJ3 (BioGRID) [PMID 26344197]; FUS (BioGRID) [PMID 25192599]; FZR1 (BioGRID) [PMID 33306668]; G3BP2 (BioGRID) [PMID 35271311]; GABARAP (IntAct) [PMID 20562859]; GABARAPL1 (IntAct) [PMID 20562859]; GABARAPL2 (IntAct) [PMID 20562859]; GNB2 (BioGRID) [PMID 37689310]; GRWD1 (BioGRID) [PMID 29991511]; GSPT1 (BioGRID) [PMID 35271311]; H1-4 (BioGRID) [PMID 33961781]; HDAC4 (BioGRID) [PMID 27684187]; HDAC5 (BioGRID) [PMID 21081666]; HDAC6 (BioGRID) [PMID 35676659]; HEXIM1 (BioGRID) [PMID 29845934]; HEY1 (BioGRID) [PMID 27129302]; HMBOX1 (IntAct/BioGRID) [PMID 25416956, 32296183]; HNRNPU (IntAct/BioGRID) [PMID 26496610]; HOMEZ (IntAct/BioGRID) [PMID 25416956, 32296183]; HSPA1A (BioGRID) [PMID 32687490]; HSPA1B (BioGRID) [PMID 32687490]; HSPA7 (BioGRID) [PMID 32687490]; ICAM1 (BioGRID) [PMID 23463506]; IFI30 (BioGRID) [PMID 35831314].
RPL9P7 interacts with IGSF8 (BioGRID) [PMID 23463506]; ILF2 (BioGRID) [PMID 22939629]; ILF3 (BioGRID) [PMID 22939629, 35271311]; INS (BioGRID) [PMID 32457219]; ITFG1 (BioGRID) [PMID 25437307]; ITGA4 (BioGRID) [PMID 22623428]; JUN (IntAct) [PMID 25609649]; KATNB1 (BioGRID) [PMID 37689310]; KIF14 (BioGRID) [PMID 31586073]; KIF20A (BioGRID) [PMID 31586073]; KIF23 (BioGRID) [PMID 31586073]; KIF2C (IntAct/BioGRID) [PMID 26496610]; KXD1 (IntAct/BioGRID) [PMID 25416956]; LARP7 (BioGRID) [PMID 29845934]; LGALS9 (BioGRID) [PMID 31995728]; LIG1 (BioGRID) [PMID 35831314]; LIN28A (IntAct/BioGRID) [PMID 33961781, 34816099]; LRRC59 (BioGRID) [PMID 32788342]; LRRK2 (IntAct) [PMID 24725412, 31046837]; MAFB (BioGRID) [PMID 31822558]; MAGEB2 (BioGRID) [PMID 33961781]; MAP3K14 (IntAct/BioGRID) [PMID 14743216, 31980649]; MAPT (IntAct) [PMID 26269332, 35063084]; MAX (BIND) [PMID 12808131]; MCM2 (BioGRID) [PMID 25963833].
RPL9P7 interacts with MEN1 (BioGRID) [PMID 35850772]; MEPCE (BioGRID) [PMID 29845934]; METAP2 (BioGRID) [PMID 35271311]; METTL14 (IntAct/BioGRID) [PMID 29507755]; MKI67 (IntAct/BioGRID) [PMID 26949251]; MOCS2 (IntAct/HPRD) [PMID 16169070]; MOV10 (BioGRID) [PMID 22939629]; MRPL16 (BioGRID) [PMID 26344197]; MRPL22 (BioGRID) [PMID 26344197]; MRPS10 (BioGRID) [PMID 22939629]; MRPS11 (BioGRID) [PMID 22939629]; MTUS2 (IntAct/BioGRID) [PMID 25416956]; MYC (BIND/BioGRID) [PMID 12808131, 29467282, 35013218, 36424410]; MYCN (BioGRID) [PMID 35013218]; NAA40 (BioGRID) [PMID 33916271]; NAP1L1 (BioGRID) [PMID 22939629]; NCAPH (BioGRID) [PMID 35271311]; NCL (BioGRID) [PMID 22939629, 27049334]; NDN (BioGRID) [PMID 32529326]; NEDD8 (IntAct) [PMID 18274552]; NEIL1 (BioGRID) [PMID 33961781]; NFX1 (BioGRID) [PMID 31059266]; NLE1 (BioGRID) [PMID 37689310]; NLRP7 (BioGRID) [PMID 33838681]; NOP56 (BioGRID) [PMID 12777385].
RPL9P7 interacts with NPM1 (IntAct/BioGRID) [PMID 26496610]; NPM3 (BioGRID) [PMID 33961781]; NR2C2 (BioGRID) [PMID 30463901]; NTRK1 (BioGRID) [PMID 25921289]; NUDCD2 (BioGRID) [PMID 32665550]; OGT (BioGRID) [PMID 32994395]; PA2G4 (IntAct) [PMID 33479117]; PAK4 (IntAct) [PMID 29100370]; PAN2 (BioGRID) [PMID 23398456]; PCBP1 (BioGRID) [PMID 27684187]; PCDH7 (BioGRID) [PMID 36762613]; PDZD8 (BioGRID) [PMID 35271311]; PHB1 (BioGRID) [PMID 27025967]; PHKA1 (BioGRID) [PMID 22939629]; PIH1D1 (BioGRID) [PMID 28515276]; PINK1 (BioGRID) [PMID 31300519]; PLEKHA4 (BioGRID) [PMID 31091453]; PLRG1 (BioGRID) [PMID 22939629]; PNMA2 (IntAct/BioGRID) [PMID 25416956, 32296183]; PNMA8A (BioGRID) [PMID 33961781]; POLR1A (BioGRID) [PMID 26344197]; POLR1B (BioGRID) [PMID 26344197]; PPARG (BioGRID) [PMID 30699358]; PPIE (BioGRID) [PMID 27684187]; PPP1CC (BioGRID) [PMID 30344098].
RPL9P7 interacts with PPP1R27 (IntAct/BioGRID) [PMID 32296183]; PPT1 (BioGRID) [PMID 26217791]; PRC1 (BioGRID) [PMID 31586073]; PRKN (BioGRID) [PMID 32929329, 35256949, 35509820]; PRKRA (BioGRID) [PMID 33961781]; PRNP (BioGRID) [PMID 36543142]; PRPF8 (BioGRID) [PMID 28515276]; PSAP (BioGRID) [PMID 35831314]; PSPC1 (BioGRID) [PMID 35271311]; PSTPIP1 (IntAct/BioGRID) [PMID 32296183]; PTBP3 (IntAct) [PMID 22575643]; PXN (BIND) [PMID 15163412]; PYHIN1 (BioGRID) [PMID 28077445]; QKI (BioGRID) [PMID 34133714]; RACK1 (IntAct/BioGRID) [PMID 25901680, 29143818, 35271311]; RALY (IntAct/BioGRID) [PMID 32296183]; RARA (BioGRID) [PMID 26496610]; RBM34 (BioGRID) [PMID 26344197]; RBM39 (BioGRID) [PMID 28302793, 35271311]; RBM42 (BioGRID) [PMID 35271311]; RBM8A (BioGRID) [PMID 35271311]; RC3H1 (BioGRID) [PMID 26170170]; RCHY1 (BioGRID) [PMID 34091597]; RECQL4 (BioGRID) [PMID 29229926]; REST (BioGRID) [PMID 27976729].
RPL9P7 interacts with RHOT2 (BioGRID) [PMID 22939629]; RIN3 (IntAct/BioGRID) [PMID 32552912]; RNF113A (BioGRID) [PMID 35819319]; RNF2 (BioGRID) [PMID 24457600]; RPA1 (BioGRID) [PMID 24332808]; RPA2 (BioGRID) [PMID 24332808]; RPA3 (BioGRID) [PMID 24332808]; RPL10 (IntAct/BioGRID) [PMID 22939629, 26344197, 26496610]; RPL10A (IntAct/BioGRID) [PMID 22939629, 25901680, 26344197, 29143818]; RPL10L (IntAct/BioGRID) [PMID 22939629, 25901680, 29143818, 33479117]; RPL11 (IntAct/BioGRID) [PMID 22939629, 25901680, 26344197, 29143818, 33479117, 35271311 and 1 more]; RPL12 (BioGRID) [PMID 22939629, 26344197, 35831314]; RPL13 (IntAct/BioGRID) [PMID 25901680, 26344197, 29143818, 33479117, 33961781, 35831314]; RPL13A (IntAct/BioGRID) [PMID 25901680, 26344197, 29143818, 33479117, 33961781]; RPL14 (IntAct/BioGRID) [PMID 22939629, 25901680, 26344197, 29143818, 33479117]; RPL15 (IntAct/BioGRID) [PMID 22939629, 25901680, 26344197, 29143818, 33479117]; RPL17 (IntAct/BioGRID) [PMID 22939629, 25901680, 26344197, 29143818, 33479117, 35831314]; RPL18 (IntAct/BioGRID) [PMID 22939629, 25901680, 26344197, 29143818, 33479117]; RPL18A (IntAct/BioGRID) [PMID 22939629, 25901680, 26344197, 29143818, 33479117]; RPL19 (IntAct/BioGRID) [PMID 22939629, 25901680, 26344197, 29143818, 33479117, 35271311]; RPL21 (IntAct/BioGRID) [PMID 22939629, 25901680, 26344197, 29143818, 33479117]; RPL22 (IntAct/BioGRID) [PMID 25901680, 26344197, 29143818, 33479117]; RPL23 (IntAct/BioGRID) [PMID 22939629, 25901680, 26344197, 29143818, 35831314]; RPL23A (IntAct/BioGRID) [PMID 22939629, 25901680, 26344197, 29143818, 33479117]; RPL24 (IntAct/BioGRID) [PMID 22939629, 25901680, 26344197, 29143818, 33479117, 35831314].
RPL9P7 interacts with RPL26 (IntAct) [PMID 25901680, 29143818, 33479117]; RPL26L1 (IntAct/BioGRID) [PMID 28514442]; RPL27 (IntAct/BioGRID) [PMID 22939629, 25901680, 26344197, 29143818, 33479117]; RPL27A (IntAct/BioGRID) [PMID 25901680, 26344197, 29143818, 33479117]; RPL28 (IntAct/BioGRID) [PMID 25901680, 29143818, 33479117, 33961781]; RPL29 (IntAct/BioGRID) [PMID 22939629, 25901680, 26344197, 29143818, 33479117, 35831314]; RPL3 (IntAct/BioGRID) [PMID 22939629, 25901680, 26344197, 29143818, 30021884, 33479117 and 1 more]; RPL30 (IntAct/BioGRID) [PMID 25901680, 26344197, 29143818, 33479117, 35831314]; RPL31 (IntAct/BioGRID) [PMID 22939629, 25901680, 26344197, 29143818, 35831314]; RPL32 (IntAct/BioGRID) [PMID 22939629, 25901680, 26344197, 29143818, 33479117]; RPL34 (IntAct/BioGRID) [PMID 25901680, 26344197, 29143818, 33479117]; RPL35 (IntAct/BioGRID) [PMID 25901680, 26344197, 29143818, 33479117]; RPL35A (IntAct/BioGRID) [PMID 25901680, 26344197, 29143818, 33479117]; RPL36 (IntAct/BioGRID) [PMID 25901680, 26344197, 29143818, 33479117, 33961781]; RPL36A (IntAct) [PMID 25901680, 29143818, 33479117]; RPL37 (IntAct/BioGRID) [PMID 25901680, 29143818, 33479117, 35831314]; RPL37A (IntAct/BioGRID) [PMID 22939629, 25901680, 26344197, 29143818, 33479117]; RPL38 (IntAct/BioGRID) [PMID 25901680, 26344197, 29143818, 33479117]; RPL39 (IntAct/BioGRID) [PMID 25901680, 26344197, 29143818, 33479117]; RPL3L (BioGRID) [PMID 26344197]; RPL4 (IntAct/BioGRID) [PMID 22939629, 25901680, 26344197, 29143818, 33479117, 35271311 and 1 more]; RPL41 (IntAct) [PMID 25901680, 29143818]; RPL5 (IntAct/BioGRID) [PMID 22939629, 25901680, 26344197, 29143818, 33479117, 35271311 and 1 more]; RPL6 (IntAct/BioGRID) [PMID 22939629, 25901680, 26344197, 29143818, 33479117, 35831314]; RPL7 (IntAct/BioGRID) [PMID 22939629, 25901680, 26344197, 29143818, 33479117].
RPL9P7 interacts with RPL7A (IntAct/BioGRID) [PMID 22939629, 25901680, 26344197, 29143818, 33479117, 33961781 and 1 more]; RPL8 (IntAct/BioGRID) [PMID 22939629, 25901680, 26344197, 29143818, 33479117]; RPLP0 (BioGRID) [PMID 22939629, 26344197, 33961781]; RPLP0P6 (BioGRID) [PMID 22939629]; RPLP1 (BioGRID) [PMID 26344197]; RPLP2 (BioGRID) [PMID 26344197]; RPS10 (IntAct/BioGRID) [PMID 22939629, 25901680, 26344197, 29143818]; RPS11 (IntAct/BioGRID) [PMID 22939629, 25901680, 26344197, 29143818]; RPS12 (IntAct/BioGRID) [PMID 22939629, 26344197, 29143818]; RPS13 (IntAct/BioGRID) [PMID 22939629, 25901680, 26344197, 29143818]; RPS14 (IntAct/BioGRID) [PMID 22939629, 25901680, 26344197, 29143818]; RPS15 (IntAct/BioGRID) [PMID 22939629, 25901680, 29143818]; RPS15A (IntAct/BioGRID) [PMID 22939629, 25901680, 26344197, 29143818]; RPS16 (IntAct/BioGRID) [PMID 22939629, 25901680, 26344197, 29143818, 35271311]; RPS17 (IntAct/BioGRID) [PMID 22939629, 25901680, 29143818]; RPS18 (IntAct/BioGRID) [PMID 25901680, 26344197, 29143818]; RPS19 (IntAct/BioGRID) [PMID 22939629, 25901680, 26344197, 29143818]; RPS2 (IntAct/BioGRID) [PMID 22939629, 25901680, 26344197, 29143818]; RPS20 (IntAct/BioGRID) [PMID 22939629, 25901680, 26344197, 29143818]; RPS21 (IntAct/BioGRID) [PMID 22939629, 25901680, 29143818]; RPS23 (IntAct/BioGRID) [PMID 22939629, 25901680, 26344197, 29143818]; RPS24 (IntAct/BioGRID) [PMID 22939629, 25901680, 29143818]; RPS25 (IntAct/BioGRID) [PMID 25901680, 26344197, 29143818]; RPS26 (IntAct/BioGRID) [PMID 22939629, 25901680, 26344197, 29143818]; RPS27 (IntAct/BioGRID) [PMID 25901680, 26344197, 29143818].
RPL9P7 interacts with RPS27A (IntAct/BioGRID) [PMID 22939629, 25901680, 29143818]; RPS27L (BioGRID) [PMID 22939629]; RPS28 (IntAct/BioGRID) [PMID 22939629, 25901680, 29143818]; RPS29 (IntAct/BioGRID) [PMID 25901680, 26344197, 29143818]; RPS3 (IntAct/BioGRID) [PMID 16169070, 22939629, 25901680, 26344197, 29143818]; RPS3A (IntAct/BioGRID) [PMID 22939629, 25901680, 26344197, 29143818]; RPS4X (IntAct/BioGRID) [PMID 22939629, 25901680, 26344197, 29143818]; RPS5 (IntAct/BioGRID) [PMID 22939629, 25901680, 26344197, 29143818]; RPS6 (IntAct/BioGRID) [PMID 22939629, 25901680, 26344197, 29143818]; RPS6KB2 (BioGRID) [PMID 30320934]; RPS7 (IntAct/BioGRID) [PMID 25901680, 26344197, 29143818]; RPS8 (IntAct/BioGRID) [PMID 22939629, 25901680, 26344197, 29143818]; RPS9 (IntAct/BioGRID) [PMID 25901680, 26344197, 29143818]; RPSA (IntAct/BioGRID) [PMID 22939629, 25901680, 26344197, 29143818]; RRP1B (IntAct) [PMID 20926688]; RRP7A (BioGRID) [PMID 26344197]; RRS1 (IntAct/BioGRID) [PMID 28514442]; RUFY1 (BioGRID) [PMID 36282215]; RUVBL2 (BioGRID) [PMID 35831314]; SAR1A (BioGRID) [PMID 35844135]; SEC61B (BioGRID) [PMID 35271311]; SIRT1 (BioGRID) [PMID 33961781]; SIRT6 (BioGRID) [PMID 34244565]; SIRT7 (BioGRID) [PMID 22586326]; SLC25A1 (BioGRID) [PMID 26344197].
RPL9P7 interacts with SLC25A5 (BioGRID) [PMID 22939629]; SMAD2 (IntAct) [PMID 20195357]; SMU1 (BioGRID) [PMID 37689310]; SNAI1 (BioGRID) [PMID 29331416]; SNRNP40 (BioGRID) [PMID 37689310]; SNRNP70 (BioGRID) [PMID 29802200]; SNRPF (IntAct/BioGRID) [PMID 32296183]; SORBS2 (BioGRID/HPRD) [PMID 16169070]; SPRTN (BioGRID) [PMID 33567341]; SREK1IP1 (IntAct/BioGRID) [PMID 32296183]; SRP19 (BioGRID) [PMID 35271311]; SRP68 (BioGRID) [PMID 35271311]; SRP72 (BioGRID) [PMID 35271311]; SRP9 (BioGRID) [PMID 35271311]; SRSF3 (IntAct/BioGRID) [PMID 26344197, 32296183]; STAC3 (IntAct/BioGRID) [PMID 32296183]; STAU1 (BioGRID) [PMID 23125841, 36232890]; STIP1 (BioGRID) [PMID 33239621]; SUPT5H (BioGRID) [PMID 34133714]; TAF1 (BIND) [PMID 12808131]; TAGLN (IntAct) [PMID 32774160]; TARDBP (BioGRID) [PMID 20020773]; TGFB1 (BioGRID) [PMID 27684187]; TIFA (IntAct/BioGRID) [PMID 25416956, 32296183]; TIPARP (BioGRID) [PMID 35439318].
RPL9P7 interacts with TMPO (BioGRID) [PMID 28902428]; TNF (BioGRID) [PMID 27545878]; TNFAIP8L1 (IntAct/BioGRID) [PMID 32296183]; TOP2A (BioGRID) [PMID 35271311]; TPT1 (IntAct/BioGRID) [PMID 27607350, 35271311]; TRIM14 (BioGRID) [PMID 29053956]; TRIM25 (BioGRID) [PMID 29117863]; TRIM28 (BioGRID) [PMID 29955894]; TRIM31 (BioGRID) [PMID 34650049]; TRIM37 (IntAct/BioGRID) [PMID 25416956, 33194618]; TRIM67 (BioGRID) [PMID 36215168]; TUFM (BioGRID) [PMID 22939629]; TXN2 (BioGRID) [PMID 22939629]; UBA52 (IntAct) [PMID 25901680, 29143818, 33479117]; UBALD1 (IntAct/HPRD) [PMID 16169070]; UBC (BioGRID) [PMID 16196087]; UBL4A (BioGRID) [PMID 23246001]; UFL1 (BioGRID) [PMID 32807901]; UGT2A1 (HPRD) [PMID 16169070]; UQCRB (BioGRID) [PMID 22939629]; USO1 (BioGRID) [PMID 32296183]; VASN (BioGRID) [PMID 22939629]; VCAM1 (IntAct/BioGRID) [PMID 19738201, 22623428]; VCP (IntAct/BioGRID) [PMID 25416956, 32296183, 35562734]; VIRMA (BioGRID) [PMID 29507755].
RPL9P7 interacts with VRK1 (BioGRID) [PMID 28927264]; WDR5 (BioGRID) [PMID 33022573, 37689310]; WWP2 (BioGRID) [PMID 31048545]; YAP1 (BioGRID) [PMID 25796446]; ZBTB14 (IntAct/BioGRID) [PMID 25416956]; ZBTB7B (IntAct/BioGRID) [PMID 25416956]; ZBTB8A (IntAct/BioGRID) [PMID 21516116, 25416956, 32296183]; ZC3H18 (IntAct/BioGRID) [PMID 29298432]; ZRANB1 (BioGRID) [PMID 35944360].
RPL9P7 is in a complex with ACTA2 (CORUM) [PMID 12777385]; ACTG2 (CORUM) [PMID 12777385]; BRIX1 (CORUM) [PMID 12777385]; DDX21 (CORUM) [PMID 12777385]; DHX9 (CORUM) [PMID 12777385]; EBNA1BP2 (CORUM) [PMID 12777385]; EEF1A1 (CORUM) [PMID 12777385]; EEF2 (CORUM) [PMID 12777385]; FAU (CORUM) [PMID 14681386]; FBL (CORUM) [PMID 12777385]; GNL3 (CORUM) [PMID 12777385]; H1-10 (CORUM) [PMID 12777385]; H1-3 (CORUM) [PMID 12777385]; H2BC14 (CORUM) [PMID 12777385]; HNRNPA1 (CORUM) [PMID 12777385]; HNRNPM (CORUM) [PMID 12777385]; HNRNPU (CORUM) [PMID 12777385]; IGF2BP1 (CORUM) [PMID 12777385]; ILF2 (CORUM) [PMID 12777385]; ILF3 (CORUM) [PMID 12777385]; LUC7L2 (CORUM) [PMID 12777385]; LYAR (CORUM) [PMID 12777385]; MYBBP1A (CORUM) [PMID 12777385]; NAP1L1 (CORUM) [PMID 12777385]; NCL (CORUM) [PMID 12777385].
RPL9P7 is in a complex with NOLC1 (CORUM) [PMID 12777385]; NOP56 (CORUM) [PMID 12777385]; NOP58 (CORUM) [PMID 12777385]; NPM1 (CORUM) [PMID 12777385]; PWP1 (CORUM) [PMID 12777385]; RBM28 (CORUM) [PMID 12777385]; RNA28S5 (IntAct) [PMID 14681455, 25901680, 26684695, 30075139, 34081545, 36517592]; RNA5-8S5 (IntAct) [PMID 14681455, 25901680, 26684695, 30075139, 34081545, 36517592]; RNA5S17 (IntAct) [PMID 14681455, 25901680, 26684695, 30075139, 34081545, 36517592]; RPL10 (IntAct/CORUM) [PMID 12777385, 14681386, 14681455, 25901680, 26684695, 30075139 and 2 more]; RPL10A (IntAct/CORUM) [PMID 12777385, 14681386, 14681455, 25901680, 26684695, 30075139 and 2 more]; RPL10L (IntAct) [PMID 14681455, 25901680, 30075139]; RPL11 (IntAct/CORUM) [PMID 12777385, 14681386, 14681455, 25901680, 26684695, 30075139 and 2 more]; RPL12 (IntAct/CORUM) [PMID 12777385, 14681386, 14681455, 25901680, 26684695, 30075139 and 2 more]; RPL13 (IntAct/CORUM) [PMID 12777385, 14681386, 14681455, 25901680, 26684695, 30075139 and 2 more]; RPL13A (IntAct/CORUM) [PMID 12777385, 14681386, 14681455, 25901680, 26684695, 30075139 and 2 more]; RPL14 (IntAct/CORUM) [PMID 12777385, 14681386, 14681455, 25901680, 26684695, 30075139 and 2 more]; RPL15 (IntAct/CORUM) [PMID 12777385, 14681386, 14681455, 25901680, 26684695, 30075139 and 2 more]; RPL17 (IntAct/CORUM) [PMID 12777385, 14681386, 14681455, 25901680, 26684695, 30075139 and 2 more]; RPL18 (IntAct/CORUM) [PMID 12777385, 14681386, 14681455, 25901680, 26684695, 30075139 and 2 more]; RPL18A (IntAct/CORUM) [PMID 12777385, 14681386, 14681455, 25901680, 26684695, 30075139 and 2 more]; RPL19 (IntAct/CORUM) [PMID 12777385, 14681386, 14681455, 25901680, 26684695, 30075139 and 2 more]; RPL21 (IntAct/CORUM) [PMID 12777385, 14681386, 14681455, 25901680, 26684695, 30075139 and 2 more]; RPL22 (CORUM) [PMID 12777385, 14681386]; RPL23 (IntAct/CORUM) [PMID 12777385, 14681386, 14681455, 25901680, 26684695, 30075139 and 2 more].
RPL9P7 is in a complex with RPL23A (IntAct/CORUM) [PMID 12777385, 14681386, 14681455, 25901680, 26684695, 30075139 and 2 more]; RPL24 (IntAct/CORUM) [PMID 12777385, 14681386, 14681455, 25901680, 26684695, 30075139 and 2 more]; RPL26 (CORUM) [PMID 12777385, 14681386]; RPL27 (IntAct/CORUM) [PMID 12777385, 14681386, 14681455, 25901680, 26684695, 30075139 and 2 more]; RPL27A (IntAct/CORUM) [PMID 12777385, 14681386, 14681455, 25901680, 26684695, 30075139 and 2 more]; RPL28 (IntAct/CORUM) [PMID 12777385, 14681386, 14681455, 25901680, 26684695, 30075139 and 2 more]; RPL29 (IntAct/CORUM) [PMID 12777385, 14681386, 14681455, 25901680, 26684695, 30075139 and 2 more]; RPL3 (IntAct/CORUM) [PMID 12777385, 14681386, 14681455, 25901680, 30075139]; RPL30 (IntAct/CORUM) [PMID 12777385, 14681386, 14681455, 25901680, 26684695, 30075139 and 2 more]; RPL31 (IntAct/CORUM) [PMID 12777385, 14681386, 14681455, 25901680, 26684695, 30075139 and 2 more]; RPL32 (IntAct/CORUM) [PMID 12777385, 14681386, 14681455, 25901680, 26684695, 30075139 and 2 more]; RPL34 (IntAct/CORUM) [PMID 14681386, 14681455, 25901680, 26684695, 30075139, 34081545 and 1 more]; RPL35 (IntAct/CORUM) [PMID 12777385, 14681386, 14681455, 25901680, 26684695, 30075139 and 2 more]; RPL35A (IntAct/CORUM) [PMID 12777385, 14681386, 14681455, 25901680, 26684695, 30075139 and 2 more]; RPL36 (IntAct/CORUM) [PMID 12777385, 14681386, 14681455, 25901680, 26684695, 30075139 and 2 more]; RPL36A (IntAct/CORUM) [PMID 12777385, 14681386, 14681455, 25901680, 26684695, 30075139 and 2 more]; RPL37 (IntAct/CORUM) [PMID 14681386, 14681455, 25901680, 26684695, 30075139, 34081545 and 1 more]; RPL37A (IntAct/CORUM) [PMID 12777385, 14681386, 14681455, 25901680, 26684695, 30075139 and 2 more]; RPL38 (IntAct/CORUM) [PMID 14681386, 14681455, 25901680, 26684695, 30075139, 34081545 and 1 more]; RPL39 (IntAct/CORUM) [PMID 12777385, 14681386, 14681455, 25901680, 26684695, 30075139 and 2 more]; RPL39L (IntAct) [PMID 14681455, 25901680, 30075139]; RPL3L (IntAct) [PMID 14681455, 25901680, 26684695, 30075139, 34081545, 36517592]; RPL4 (IntAct/CORUM) [PMID 12777385, 14681386, 14681455, 25901680, 26684695, 30075139 and 2 more]; RPL41 (IntAct/CORUM) [PMID 14681386, 14681455, 25901680, 26684695, 30075139, 34081545 and 1 more]; RPL5 (IntAct/CORUM) [PMID 12777385, 14681386, 14681455, 25901680, 26684695, 30075139 and 2 more].
RPL9P7 is in a complex with RPL6 (IntAct/CORUM) [PMID 12777385, 14681386, 14681455, 25901680, 26684695, 30075139 and 2 more]; RPL7 (IntAct/CORUM) [PMID 12777385, 14681386, 14681455, 25901680, 26684695, 30075139 and 2 more]; RPL7A (IntAct/CORUM) [PMID 12777385, 14681386, 14681455, 25901680, 26684695, 30075139 and 2 more]; RPL8 (IntAct/CORUM) [PMID 12777385, 14681386, 14681455, 25901680, 26684695, 30075139 and 2 more]; RPLP0 (IntAct/CORUM) [PMID 12777385, 14681386, 14681455, 25901680, 26684695, 30075139 and 2 more]; RPLP1 (IntAct/CORUM) [PMID 12777385, 14681386, 14681455, 25901680, 26684695, 30075139 and 2 more]; RPLP2 (IntAct/CORUM) [PMID 12777385, 14681386, 14681455, 25901680, 26684695, 30075139 and 2 more]; RPS10 (CORUM) [PMID 14681386]; RPS11 (CORUM) [PMID 12777385, 14681386]; RPS12 (CORUM) [PMID 12777385, 14681386]; RPS13 (CORUM) [PMID 12777385, 14681386]; RPS14 (CORUM) [PMID 12777385, 14681386]; RPS15 (CORUM) [PMID 12777385, 14681386]; RPS15A (CORUM) [PMID 12777385, 14681386]; RPS16 (CORUM) [PMID 12777385, 14681386]; RPS17 (CORUM) [PMID 12777385, 14681386]; RPS18 (CORUM) [PMID 12777385, 14681386]; RPS19 (CORUM) [PMID 14681386]; RPS2 (CORUM) [PMID 12777385, 14681386]; RPS20 (CORUM) [PMID 14681386]; RPS21 (CORUM) [PMID 14681386]; RPS23 (CORUM) [PMID 12777385, 14681386]; RPS24 (CORUM) [PMID 12777385, 14681386]; RPS25 (CORUM) [PMID 14681386]; RPS26 (CORUM) [PMID 14681386].
RPL9P7 is in a complex with RPS27 (CORUM) [PMID 14681386]; RPS27A (CORUM) [PMID 14681386]; RPS28 (CORUM) [PMID 14681386]; RPS29 (CORUM) [PMID 12777385, 14681386]; RPS3 (CORUM) [PMID 14681386]; RPS3A (CORUM) [PMID 12777385, 14681386]; RPS4X (CORUM) [PMID 14681386]; RPS4Y1 (CORUM) [PMID 14681386]; RPS5 (CORUM) [PMID 14681386]; RPS6 (CORUM) [PMID 12777385, 14681386]; RPS7 (CORUM) [PMID 12777385, 14681386]; RPS8 (CORUM) [PMID 12777385, 14681386]; RPS9 (CORUM) [PMID 12777385, 14681386]; RPSA (CORUM) [PMID 14681386]; RSL1D1 (CORUM) [PMID 12777385]; SCYL2 (CORUM) [PMID 12777385]; SLC25A5 (CORUM) [PMID 12777385]; SNU13 (CORUM) [PMID 12777385]; SRP14 (CORUM) [PMID 12777385]; SRPK1 (CORUM) [PMID 12777385]; TCOF1 (CORUM) [PMID 12777385]; TOP1 (CORUM) [PMID 12777385]; TUBA1A (CORUM) [PMID 12777385]; TUBB1 (CORUM) [PMID 12777385]; TUFM (CORUM) [PMID 12777385].
RPL9P7 is in a complex with U2AF1 (CORUM) [PMID 12777385]; U2AF2 (CORUM) [PMID 12777385]; UBA52 (IntAct/CORUM) [PMID 14681386, 14681455, 25901680, 26684695, 30075139, 34081545 and 1 more]; YBX1 (CORUM) [PMID 12777385].